# HIST2H2AA3

Organism: Homo sapiens
Source: miEAA, NPInter mature

microRNAs (12):
- hsa-miR-320c
- hsa-miR-744-3p
- hsa-miR-425-5p
- hsa-miR-149-3p
- hsa-miR-25-3p
- hsa-miR-100-5p
- hsa-miR-193b-3p
- hsa-miR-760
- hsa-miR-1276
- hsa-miR-146a-3p
- hsa-miR-615-3p
- hsa-miR-659-3p
